LRP8 (Homo sapiens): relations recorded in MSigDB transcription factor motif sets

LRP8 has its expression controlled by E2F1; E4F1; EBF2; HIF1A; HNF1A; ITGAL; LEF1; MAX; MYC; PAX3; PCBP1; SREBF1; TFAP2A; TFAP2C; TFDP1; ZBTB14; ZIC1; ZIC2; ZIC3.